# BL1168 (MCPH1)

Organism: Homo sapiens
Source: Harmonizome dataset NURSA Protein Complexes
Set type: protein complex
Association: protein-protein complex associations by identification of protein in complex recovered using IP-MS
Measurement: protein complex by immuno-precipitation followed by mass spectrometry

Genes (197):
PPIA, SCAPER, HSPA6, YWHAE, TOP2B, NHP2, DLAT, DCTN2, DSG1, DIAPH1, CLINT1, TRIP11, RBBP4, DDX17, MKI67, HSPA1A, TUBB2A, PFKP, PKM, FASN, DCD, RFC4, HSPA2, HSPA8, PDE4DIP,
GCN1, CCT4, DDX3X, DSP, TRIM21, CNOT11, ARFGAP3, EEF1G, RPL11, TOP2A, PYM1, IARS1, SNRPE, POLDIP3, NUP214, TRIP13, IQGAP1, TNPO1, COPB1, EIF2A, CNOT1, ARF3, ACTG2, TUBB6, SEC16A,
NCOA5, TUBA3E, CCT8, HSPA5, NSRP1, HDLBP, MAGED2, RUVBL1, OXSR1, HSPA1L, PABPC4, RABGAP1, NDRG1, FLYWCH2, CLTCL1, RUVBL2, SF3A1, GAPDH, MSH2, PCBP1, GAPVD1, EIF3L, PRPF8, SMC3, ALDOA,
PRKDC, EPRS1, PUM1, NAT10, PRDX6, CTNND1, HSP90AA1, SMC2, GIGYF2, RARS1, DDX5, PFKL, SAR1A, AHNAK, CCAR2, TCP1, PARP1, SF3B6, KCNK1, HNRNPR, EIF4G1, CCT6A, EIF4A2, GOLGA4, ARL1,
TLN1, RPS18, LARS1, RPS3, SEPTIN9, RPSA, SYNCRIP, MARS1, MAP4K4, KPNA1, TUBB3, STRN4, ZC3HAV1, HNRNPK, KIF20A, RPS8, PRPF31, KARS1, TUBB4B, CLASP1, PLIN3, DNM2, CKAP5, CLASP2, CEP104,
EEF1A1, DDX39A, CSE1L, RBBP7, PCBP2, IPO9, SMC1A, ARFIP1, HSPA1B, RAD50, NUCLEOLIN, SNRNP200, SULF1, EEF1D, RPS14, ARHGEF2, TARDBP, VCP, SMARCA5, RPS3A, ENO1, ACTG1, DDX21, ALYREF, HSPB1,
STIP1, UBAP2L, NPM1, HNRNPM, TUBA4A, NUMA1, KHSRP, UBA1, KPNB1, PSMD3, GTF2I, CROCC, IPO5, TUBB, QARS, CCT2, NIBAN2, VIM, FLNA, CLTC, UBC, KIF11, CRBN, FHL3, MTREX,
RPLP0, HSP90AB1, SNRPA, HNRNPAB, SPAG5, RPS4X, CCT3, USO1, PDXDC1, TPI1, HNRNPA1, RPL7, U2AF1, PRDX1, RFC3, HNRNPU, EEF1A2, FADD, PHGDH, CCT7, XPO1, TUBA1B
